Term: hereditary angioedema
Species: Homo sapiens
Database: DISEASES (Jensen lab), knowledge channel; confidence from 1 to 5
Description: An angioedema that is characterized by recurrent episodes of severe swelling of the skin and mucous membranes.
Identifier: DOID:14735
Synonyms: HAE; HANE; hereditary angioedemas; hereditary angioneurotic edema; hereditary angioneurotic edemas
Parent terms: is a autosomal dominant disease; is a angioedema

Genes annotated directly: confidence 5, MedlinePlus (7):
KNG1 MYOF ANGPT1 HS3ST6 F12 SERPING1 PLG
